SIRT2 (sirtuin 2)
Homo sapiens, RegNetwork

Targets (10):
- KAT2B (lysine acetyltransferase 2B)
- KAT2A (lysine acetyltransferase 2A)
- AFP (alpha fetoprotein)
- HDAC6 (histone deacetylase 6)
- CDC14B (cell division cycle 14B)
- HOXA10 (homeobox A10)
- SP140 (SP140 nuclear body protein)
- NEDD4 (NEDD4 E3 ubiquitin protein ligase)
- CDKN1A (cyclin dependent kinase inhibitor 1A)
- TUBA4A (tubulin alpha 4a)
